Disease: spermatogenic failure 15
Species: Rattus norvegicus
Database: Rat Genome Database disease ontology annotations
Description: A spermatogenic failure that is characterized by autosomal recessive inheritance of azoospermia that has material basis in mutation in the SYCE1 gene on chromosome 10q26.
Identifier: DOID:0070172
Synonyms: SPGF15
Parent terms: is a autosomal recessive disease; is a spermatogenic failure; is a azoospermia
Evidence codes: ISO sequence orthology

Genes annotated directly (1):
- Syce1 (synaptonemal complex central element protein 1): ISO from ClinVar; ISO from OMIM
